Organism: Homo sapiens
Source: ChEA3 tissue library, all tissues
Content: genes co-expressed with the factor in samples of this tissue

Co-expressed genes (300):
VAX2, CEMP1, RPL21P24, F8A1, PTMAP5, RAET1K, RP11-262M14.2, RP11-156F23.2, RP3-388M5.8, RP11-378J18.6, CHMP4C, TP53AIP1, PURA, SAFB2, RP11-365D23.4, RP11-136C24.3, LARP4P, C21orf58, RP11-692M12.5, RP11-3J10.7, CCNO, DPYSL4, CIB2, RP11-543P15.1, KLHL14,
AC006483.5, RPSAP13, RPS27P25, RP11-330M2.4, IRAK1BP1, SMC3, XCR1, RP11-558O12.1, STRBP, RPL13, RP5-994D16.11, ATOH7, TEKT2, NSRP1P1, DISP3, RPL17, ISLR2, EXD1, ZNF618, ADAM3B, RPL38P1, RP11-434D12.1, CDC25C, RP11-382N13.1, SKA1,
FOXG1, RPL38, IGKV1OR2-108, ZMAT4, JMJD7, RORB, TUBGCP4, EN2, AC018638.1, GJA1P1, CHD7, RPS27P14, ADH5P3, WDR54, AC073052.1, CCDC34, LHX2, RPS15P9, BEND7, ANKRD18B, ASPM, KIF11, RTKN2, TOP2A, RP11-157L3.11,
TYRO3, SHBG, CRIPTOP7, L3MBTL2, PLGLA, EIF5P1, RP11-563H6.1, CNIH2, HIRIP3, CDC20B, NUSAP1, EEF1A1P41, UBTD2, FAM197Y6, RPL21P120, RP11-53I6.1, UPF3AP3, RP11-793K1.1, AC083863.5, ALKAL2, COL25A1, RP3-399J4.1, SMG1P7, HJURP, CRB2,
GLI3, TRAIP, CTRC, KIF2C, KIF24, CDK1, KIN, LRP2, PIN1, NBPF26, DZIP1, BRCA1, CHCHD2P11, E2F7, CTD-2195M15.1, PIMREG, ANKRD20A1, CENPS, RPL39P36, DMRTA2, ILDR2, POU3F3, RPL26P19, ODAD4, KIF4A,
RP11-613H2.2, CENPF, COL9A1, NUF2, GLB1L2, CIP2A, CABP7, RP11-586D19.1, CEP135, RPL36AP26, CCNB2, GMEB1, RPL35P3, CCDC25, RP3-399J4.2, AC005534.6, RTL5, ODAD3, DROSHA, ARHGAP33, DCST2, MIGA1, H3P6, SPP2, POU4F2,
NHLRC2, COX20P2, AC006461.2, RUMY3, SLF1, MRPS10P1, CDK9, CKAP2L, C8orf58, RP11-94D20.1, PDCL3P6, RP11-1079K10.1, RNASEH2A, TMPRSS7, TOP1, AC069154.4, SAMD15, RPL5P17, CKAP2, RPS15AP40, DDX10P2, RPL17P25, CTD-2218G20.1, AURKB, EMILIN3,
KIF15, NR2E1, RIIAD1, NEK2, EFS, RP11-321C24.4, H2AZP1, CALM2P4, AC004938.5, NYAP1, FAM197Y8, RP11-415I12.1, RPSAP2, KMT5C, PHIP, PCGF2, RP11-83A24.1, SLC26A10P, EPHA4, CXXC5, RACK1, C9orf40, DNAI3, NBPF2P, VSX2,
RP11-409C19.2, HMGB2, RPL17P26, AC025750.7, PTMAP4, EGLN2, CFAP126, GALNT16, DIXDC1, BRDT, MRRFP1, RPL3P4, DYRK4, PARP11, RPL27AP8, IFI27L1, RP11-624L12.1, SPINK9, CSRP2, BOLL, UBE2C, LPAL2, CENPE, PLD6, ANKRD26,
CCDC8, SAP30, CCDC30, RPL17P41, RPL6, RP11-299L17.1, ASCL5, TENM4, RP11-54D18.2, CAMSAP1, SOX21, RP3-486D24.1, ZNF704, SALL3, RP11-481E4.1, RP3-468K18.5, RPS21P4, ARMCX7P, KNTC1, PLEKHG4B, RP11-59H7.1, CTD-2555K7.1, EMX2, RAB28P5, CTBP2,
SPATA33, SMARCC1, ZSCAN18, TMEM237, RP11-508N12.3, NUDT7, CENPV, OIP5, RPL7P29, ATP9B, SGO1, KCTD1, C20orf96, TERF1P4, CTTNBP2, RP11-216N21.2, RP11-548K12.6, IGDCC3, CTD-2161E19.1, RP11-77H9.1, TMSB15A, CTB-50L17.2, ATP5MC2, SRGAP3, SCRIB,
RPL26P3, RP11-195C7.2, NMU, SOX2, CEP131, NDC80, ST6GALNAC5, RPL10P3, RP11-429A20.2, DPYSL5, ZNF615, ECT2, SEPTIN7P9, NSD2, PRC1, PRR36, CKS1BP3, STK3, MAML1, DHFR, IGSF9, ESCO2, SLC4A8, EMX1, FSIP2

Transcription factor: FOXN4 (forkhead box N4)
